AUTS2 (activator of transcription and developmental regulator AUTS2)
Homo sapiens, TFLink, small- and large-scale evidence

Targets (540):
AAK1, AARSD1, ABR, ACADVL, ACOX1, AFF4, AGPAT1, AIRIM, AKAP1, AKAP8, AKAP8L, ANAPC1, ANAPC4, ANP32E, AP1G1, AP3S1, APTX, ARHGAP12, ARHGAP15, ARHGAP21, ARHGDIA, ARL6IP4, ARPC5L, ARRDC3, ASB3,
ASB7, ASCC1, ATE1, ATF6, ATG12, ATOH8, ATP2B1, ATP5PO, ATXN1, ATXN2, ATXN7, AZIN1, B3GALT4, BACH2, BAHCC1, BAZ2B, BCAP29, BCL2L11, BCR, BKGD, BLOC1S1, BMI1, BRAP, BRCC3, C15orf61,
C9orf43, C9orf78, CACUL1, CAGE1, CALM1, CALM2, CALM3, CAP1, CBX3, CCBE1, CCDC107, CCDC134, CCDC146, CCND1, CCNG1, CDC50A, CDH2, CDK4, CDK6, CDKN1A, CDKN1B, CDKN2C, CDT1, CENPQ, CEP290,
CEP83, CFAP418, CFAP70, CHD2, CHP1, CHST11, CHTOP, CILK1, CITED2, CKAP2L, CLPTM1L, CMC4, CMTR2, CNIH3, CNOT7, CNOT8, CNTROB, COG2, COL19A1, COMMD3, COQ6, COX20, COX5B, CPLANE1, CREBL2,
CSNK2B, CTBP2, CTNNA1, CYFIP2, DARS1, DAZAP2, DCPH1, DDB1, DDIAS, DDIT4, DDX21, DDX24, DDX3X, DDX52, DDX55, DESI2, DIP2A, DLG4, DNAJA1, DNAJB12, DNM1L, DONSON, DPYSL3, DST, DSTYK,
DUSP6, DYRK1A, EFHB, EGLN1, EIF4A1, EIF4E, EIF4G1, EIF4G2, EML4, EML6, ETF1, ETV2, EWSR1, EXD1, EXOSC1, FAM120B, FAM161B, FAM241B, FANCA, FASN, FDXR, FER, FGD6, FHIP1A, FKBP9,
FKTN, FLOT1, FMO5, FOXD1, FOXK2, FOXO3, FOXP2, FZD7, FZD8, GAPDH, GAS1, GATA3, GCC2, GCDH, GCFC2, GDAP2, GFI1, GFRA3, GLA, GLCE, GLI3, GNAL, GNL3, GPANK1, GREB1L,
GSE1, GTF3C5, GTPBP3, GTSF1, H3-3A, H4C1, HACD3, HDDC3, HDGF, HECTD2, HELZ, HERC4, HES1, HES6, HEXA, HEXIM2, HIPK1, HMGN2, HMMR, HNRNPDL, HNRNPF, HNRNPH2, HNRNPK, HOMER2, HOXA10,
HOXA3, HOXA4, HOXA5, HOXA6, HOXA9, HOXB2, HOXB6, HOXB7, HOXC4, HOXD10, HRK, HS3ST3A1, HS3ST3B1, HSF2BP, HSPA9, IARS1, IBA57, ID2, ID3, IDE, IDH1, IGBP1, IGF2BP1, IGFBP5, IMP4,
ING2, INSM1, INVS, ISL1, IST1, ITFG2, ITGA7, ITGAV, JAGN1, JMJD8, KANSL1, KAT6B, KCMF1, KCNK1, KCTD15, KIAA1958, KIF4A, KIFAP3, KIFBP, KLHL13, LARP1, LCA5, LCOR, LDHA, LIAS,
LIG3, LMO4, LRRC1, LRRC46, LRRC7, LRRC8C, LRSAM1, LTB4R2, MACIR, MAN2A2, MANBA, MAP3K12, MAPK4, MAPKAPK5, MARCHF7, MASTL, MAT2A, MATR3, MCC, MCRS1, MDM2, MDN1, MECOM, MED27, MIDN,
MIF4GD, MLLT10, MMUT, MON2, MORF4L1, MPV17, MRPL24, MRPL33, MRPL43, MSL2, MTCP1, MXI1, MYCN, MYL12B, MYO19, MZT2B, NAA38, NAGK, NAMPT, NDEL1, NDOR1, NDUFAF6, NEK8, NELL2, NEO1,
NEUROG1, NFIA, NMT2, NOP2, NOP56, NPR3, NPTX1, NR2F1, NR2F2, NR3C1, NRP1, NRP2, NSUN4, NT5C3B, NUDCD2, OAT, ODAD2, OSGEPL1, PABPN1, PANK1, PAOX, PARD3, PARP6, PARP8, PAXX,
PBRM1, PDCD6IP, PDE4D, PDE5A, PDLIM1, PEX39, PFKFB3, PFKP, PHACTR2, PHF19, PHF3, PHF8, PIERCE1, PIP4K2A, PKM, PLXDC1, PMAIP1, PNCK, POLL, POLR1A, POLR3A, POLR3C, POP4, POU3F2, PPM1D,
PPP1R12A, PPP4R3B, PRCP, PRKAA1, PRKAB1, PRMT2IP, PRSS23, PSME4, PSPH, PTGES3L, PTMA, PTPN4, PTPRG, RACK1, RAD1, RAMAC, RASGEF1B, RBBP7, RBM39, RDX, REPIN1, RERE, REV3L, RFTN1, RHBDD3,
RMND1, RNF113A, RNF115, RNF145, RNF217, RNF43, RNF44, RNFT2, RPL26, RPL37, RPL4, RPL5, RPL7L1, RPL9, RPRD2, RPS15, RPS19, RPS24, RPS28, RPS4X, RPS8, RSL24D1, RUNDC1, RUSC1, S100A10,
SAFB, SAMD4B, SARS2, SATB2, SCAP, SEC11A, SEMA3D, SERTAD4, SET, SFT2D1, SH3YL1, SIRT5, SLC24A1, SLC35A2, SLC35F5, SLC38A1, SLC38A2, SLC6A8, SLCO5A1, SLIT2, SMAD6, SMAD7, SMAP2, SMCHD1, SMPD4,
SNAP29, SPATA4, SPRING, SPRYD4, SPTBN1, SRSF1, SRSF3, SSR1, ST3GAL5, STARD7, STIM1, STK26, STN1, SUPT5H, SUV39H2, SVIL, SYNCRIP, TACO1, TARBP2, TBC1D13, TBC1D7, TEN1, TFAP2A, TFIP11, TGIF1,
THAP7, THOC7, TIMM29, TIMM8A, TIPARP, TLCD1, TLCD3A, TLE3, TLE4, TLE6, TLK1, TM7SF3, TMED2, TMEM11, TMEM132E, TMEM203, TMEM33, TMEM51, TNRC6C, TOB2, TOP2A, TPRA1, TPRN, TRAF4, TRAPPC1,
TRIM37, TRIM7, TSLIG3A, TSPAN31, TTLL2, TUBA1B, TUBB, TUBB4B, TUBGCP4, TWNK, TXNL1, TYRP1, UBAC2, UBXN4, UGCG, UPF1, UQCC6, USP48, VEZT, VMA22, VPS37A, VPS72, WBP1, WBP4, WDR26,
WDR31, WDR62, WDR7, WDR93, WDSUB1, XIAP, YIPF2, YME1L1, YWHAE, ZBTB18, ZC3H15, ZDHHC16, ZDHHC7, ZEB1, ZFAND4, ZFHX4, ZFP30, ZFP37, ZMIZ1, ZNF181, ZNF227, ZNF236, ZNF26, ZNF345, ZNF398,
ZNF44, ZNF444, ZNF503, ZNF521, ZNF529, ZNF569, ZNF570, ZNF608, ZNF655, ZNF790, ZNF804A, ZSCAN26, ZSCAN29, ZWILCH, ZWINT
